Disease: Seasonal Allergic Rhinitis
Species: Rattus norvegicus
Database: Rat Genome Database disease ontology annotations
Description: Allergic rhinitis that occurs at the same time every year. It is characterized by acute CONJUNCTIVITIS with lacrimation and ITCHING, and regarded as an allergic condition triggered by specific ALLERGENS.
Identifier: DOID:9008103
Synonyms: hay fever; hayfever; pollinoses; pollinosis; seasonal allergic rhinitides
Parent terms: is a allergic rhinitis
Evidence codes: ISO sequence orthology

Genes annotated directly (25):
- Alox5 (arachidonate 5-lipoxygenase): ISO PMID:16677242
- Andpro (androgen regulated protein): ISO from CTD PMID:23950865
- Apoa4 (apolipoprotein A4): resistance, ISO PMID:20810159
- Bdnf (brain-derived neurotrophic factor): severity, ISO PMID:18266897
- Ccl5 (C-C motif chemokine ligand 5): ISO PMID:20459697
- Cma1 (chymase 1): ISO PMID:11549546
- Fga (fibrinogen alpha chain): ISO PMID:21887273
- Glcci1 (glucocorticoid induced 1): treatment, ISO PMID:29981236
- Gsto1 (glutathione S-transferase omega 1): ISO PMID:21410266
- Icam1 (intercellular adhesion molecule 1): ISO PMID:20128420
- Ifngr1 (interferon gamma receptor 1): ISO PMID:12851715
- Il10 (interleukin 10): treatment, ISO PMID:19505388
- Il18 (interleukin 18): susceptibility, ISO PMID:12532106
- Il4 (interleukin 4): ISO PMID:7551298; ISO PMID:9237816
- Kdr (kinase insert domain receptor): ISO PMID:17651148
- Mmp9 (matrix metallopeptidase 9): ISO PMID:22237587
- Nod1 (nucleotide-binding oligomerization domain containing 1): susceptibility, ISO PMID:16918516
- Nod2 (nucleotide-binding oligomerization domain containing 2): susceptibility, ISO PMID:16008671
- Ptgs1 (prostaglandin-endoperoxide synthase 1): ISO PMID:19364335
- RT1-Bb (RT1 class II, locus Bb): susceptibility, ISO PMID:22032123; ISO PMID:9641569
- Scgb1a1 (secretoglobin family 1A member 1): ISO PMID:15836756
- Tlr3 (toll-like receptor 3): ISO PMID:19752565
- Tlr4 (toll-like receptor 4): susceptibility, ISO PMID:18517079
- Tns1 (tensin 1): ISO PMID:24388013
- Vegfa (vascular endothelial growth factor A): ISO PMID:12633568

Shown not to apply (2):
- Mc1r (melanocortin 1 receptor): no association, ISO PMID:20357480
- Il18 : no association, ISO PMID:12532106
